cataract, alopecia, oral mucosal disorder, and psoriasis-like syndrome
Danio rerio, Alliance of Genome Resources disease annotations

A syndrome characterized by early-onset lens cataract, generalized nonscarring alopecia, oral mucosal disorder, and severe psoriasiform skin lesions affecting the scalp, facial, inguinal region, buttocks and lower extremities that has material basis in compound heterozygous mutation in the MBTPS1 gene on chromosome 1p21.

Identifier: DOID:0070789
Synonyms: CAOP; CAOP syndrome
Parent terms: is a autosomal recessive disease; is a syndrome
Evidence codes: IEA electronic annotation

Associated genes (1):
- mbtps1 (membrane-bound transcription factor peptidase, site 1): implicated via orthology, IEA based on MBTPS1 (Hsa)
